# melanocyte differentiation

Organism: Homo sapiens
Source: Harmonizome dataset GO Biological Process Annotations 2023
Set type: biological process
Association: gene-biological process associations from curated gene annotations
Measurement: association by literature curation

The process in which a relatively unspecialized cell acquires specialized features of a melanocyte. (Gene Ontology, GO_0030318)

Genes (12):
TYRP1, MEF2C, ENPP1, OR51E2, USP13, MITF, CITED1, MREG, SLC24A5, OCA2, LRMDA, KIT

Link: http://amigo.geneontology.org/amigo/term/GO_0030318
